# p107

Organism: Homo sapiens
Source: Harmonizome dataset GeneRIF Biological Term Annotations
Set type: biological term
Association: gene-biological term associations from literature-supported statements describing functions of genes
Measurement: association by literature curation

Genes (17):
- AMH (anti-Mullerian hormone)
- CCND1 (cyclin D1)
- CDK4 (cyclin dependent kinase 4)
- CFI (complement factor I)
- E2F1 (E2F transcription factor 1)
- E2F4 (E2F transcription factor 4)
- IRF5 (interferon regulatory factor 5)
- LIN9 (lin-9 DREAM MuvB core complex component)
- MAGEA11 (MAGE family member A11)
- MYBL2 (MYB proto-oncogene like 2)
- PPP2CA (protein phosphatase 2 catalytic subunit alpha)
- PTK2 (protein tyrosine kinase 2)
- RB1 (RB transcriptional corepressor 1)
- RBL1 (RB transcriptional corepressor like 1)
- RBL2 (RB transcriptional corepressor like 2)
- SKP2 (S-phase kinase associated protein 2)
- TGFB1 (transforming growth factor beta 1)
